Organism: Homo sapiens
Source: Harmonizome dataset HMDB Metabolites of Enzymes
Set type: metabolite
Association: protein-metabolite associations by manual literature curation
Measurement: association by literature curation

Genes (34):
- APOA1 (apolipoprotein A1)
- APOA4 (apolipoprotein A4)
- APOA5 (apolipoprotein A5)
- APOB (apolipoprotein B)
- APOC3 (apolipoprotein C3)
- APOE (apolipoprotein E)
- CD36 (CD36 molecule (CD36 blood group))
- CEL (carboxyl ester lipase)
- CES1 (carboxylesterase 1)
- CETP (cholesteryl ester transfer protein)
- CPT1A (carnitine palmitoyltransferase 1A)
- CPT1B (carnitine palmitoyltransferase 1B)
- CPT2 (carnitine palmitoyltransferase 2)
- DGAT1 (diacylglycerol O-acyltransferase 1)
- DGAT2 (diacylglycerol O-acyltransferase 2)
- LIPA (lipase A, lysosomal acid type)
- LIPC (lipase C, hepatic type)
- LIPE (lipase E, hormone sensitive type)
- LIPF (lipase F, gastric type)
- LIPG (lipase G, endothelial type)
- LPL (lipoprotein lipase)
- MGLL (monoglyceride lipase)
- MOGAT1 (monoacylglycerol O-acyltransferase 1)
- MOGAT2 (monoacylglycerol O-acyltransferase 2)
- MOGAT3 (monoacylglycerol O-acyltransferase 3)
- MTTP (microsomal triglyceride transfer protein)
- P4HB (prolyl 4-hydroxylase subunit beta)
- PLB1 (phospholipase B1)
- PNLIP (pancreatic lipase)
- PNLIPRP1 (pancreatic lipase related protein 1)
- PNLIPRP2 (pancreatic lipase related protein 2 (gene/pseudogene))
- PNPLA3 (patatin like domain 3, 1-acylglycerol-3-phosphate O-acyltransferase)
- PNPLA4 (patatin like domain 4, phospholipase and triacylglycerol lipase)
- SLC27A1 (solute carrier family 27 member 1)

Gene list: TG(22:2(13Z,16Z)/16:1(9Z)/22:4(7Z,10Z,13Z,16Z))
Link: http://www.hmdb.ca/metabolites/HMDB54422
